Organism: Mus musculus
Source: Gene Ontology annotations
Aspect: molecular function
Evidence codes: IBA biological aspect of ancestor; IDA direct assay; IEA electronic annotation; IPI physical interaction; ISO sequence orthology; ISS sequence or structural similarity

Genes annotated directly (17):
- Map1a (microtubule-associated protein 1 A): enables, IPI with Grin2a (occurs in forebrain) PMID:26609151; IPI with Grin2b (occurs in forebrain) PMID:26609151
- Shank2 (SH3 and multiple ankyrin repeat domains 2): enables, IPI with Grid2 PMID:15207857; IPI with Gria1 PMID:16606358; IEA
- Shisa7 (shisa family member 7): enables, IDA PMID:29199957
- Cdk5 (cyclin dependent kinase 5): enables, IEA; ISO
- Dlg3 (discs large MAGUK scaffold protein 3): enables, IBA; ISO
- Neto2 (neuropilin (NRP) and tolloid (TLL)-like 2): enables, IPI with Grik2 (occurs in brain; has input Grik2) PMID:21734292; IPI with PR:Q60934 (occurs in brain; has input PR:Q60934) PMID:21734292; IBA
- Shank3 (SH3 and multiple ankyrin repeat domains 3): enables, IPI with Grid2 PMID:15207857; IPI with Gria1 PMID:16606358; IBA; IEA
- Dlg1 (discs large MAGUK scaffold protein 1): enables, IBA; ISO
- Shisa6 (shisa family member 6): enables, IDA PMID:26931375; IBA
- Cdk5r1 (cyclin dependent kinase 5, regulatory subunit 1): enables, IPI with Grin2b PMID:19118186
- Nedd4 (neural precursor cell expressed, developmentally down-regulated 4): enables, IDA (has input Gria1) PMID:25505317
- Shank1 (SH3 and multiple ankyrin repeat domains 1): enables, IPI with Grid2 PMID:15207857; IPI with Gria1 PMID:16606358; IBA; ISO; 1 more
- Dlg4 (discs large MAGUK scaffold protein 4): enables, IPI with Grid2 PMID:15207857; IBA; ISO; IEA
- Neto1 (neuropilin (NRP) and tolloid (TLL)-like 1): enables, IPI with Grin1 (occurs in brain; has input Grin1) PMID:21734292; IPI with Grik2 (occurs in brain; has input Grik2) PMID:21734292; IPI with PR:Q60934 (occurs in brain; has input PR:Q60934) PMID:21734292; IPI with Grik4 (occurs in brain; has input Grik4) PMID:21734292; 1 more
- Dlg2 (discs large MAGUK scaffold protein 2): enables, IBA
- Ptk2b (PTK2 protein tyrosine kinase 2 beta): enables, ISS (occurs in hippocampal formation); ISO
- Sqstm1 (sequestosome 1): enables, IPI with Gria1, UniProtKB:P23819, Gria3 PMID:19004011

Genes annotated directly: enables, ISO (27):
- Pten (phosphatase and tensin homolog)
- Gria2
- Gria1
- Snx27 (sorting nexin family member 27)
- Grin1
- Oxtr (oxytocin receptor)
- Pick1 (protein interacting with C kinase 1)
- Rab4a (RAB4A, member RAS oncogene family)
- Pias3 (protein inhibitor of activated STAT 3)
- Cacng8 (calcium channel, voltage-dependent, gamma subunit 8)
- Grin2b
- Sdcbp (syndecan binding protein)
- Ctnnb1 (catenin beta 1)
- Il1r1 (interleukin 1 receptor, type I)
- Canx (calnexin)
- Fus (fused in sarcoma)
- Gnas (GNAS complex locus)
- Myo5b (myosin VB)
- Gripap1 (GRIP1 associated protein 1)
- Gsk3b (glycogen synthase kinase 3 beta)
- Src (src proto-oncogene, non-receptor tyrosine kinase)
- Grip1
- Flot2 (flotillin 2)
- Adrb2 (adrenergic receptor, beta 2)
- Eml2 (echinoderm microtubule associated protein like 2)
- Ube2i (ubiquitin-conjugating enzyme E2I)
- mt-Nd2 (NADH dehydrogenase 2, mitochondrial)

Genes annotated directly: enables, ISO; IEA (11):
- Agap2 (ArfGAP with GTPase domain, ankyrin repeat and PH domain 2)
- Cacng2 (calcium channel, voltage-dependent, gamma subunit 2)
- Cacng3 (calcium channel, voltage-dependent, gamma subunit 3)
- Cacng4 (calcium channel, voltage-dependent, gamma subunit 4)
- Drd2 (dopamine receptor D2)
- Flot1 (flotillin 1)
- Igsf11 (immunoglobulin superfamily, member 11)
- Nsf (N-ethylmaleimide sensitive fusion protein)
- Nsg1 (neuron specific gene family member 1)
- Ophn1 (oligophrenin 1)
- Rapsn (receptor-associated protein of the synapse)

Shown not to apply (1):
- Shisa7 : enables, IDA PMID:31601770

GO term: ionotropic glutamate receptor binding
Binding to an ionotropic glutamate receptor. Ionotropic glutamate receptors bind glutamate and exert an effect through the regulation of ion channels.
Identifier: GO:0035255
Parent terms: is a glutamate receptor binding
